Relations of Homo sapiens ABCB11 in curated interaction databases, through Pathway Commons

ABCB11 interacts with AP2A1 (BioGRID) [PMID 22262466]; AP2M1 (BioGRID) [PMID 22262466]; DDIT4L (IntAct/BioGRID) [PMID 32296183]; H3-7 (BioGRID) [PMID 30021884]; H3C13 (IntAct) [PMID 30021884]; H3C14 (IntAct) [PMID 30021884]; H3C15 (IntAct) [PMID 30021884]; HAX1 (HPRD) [PMID 15159385]; HNF4A (BIND) [PMID 14988562]; LY6D (IntAct/BioGRID) [PMID 21988832]; NR4A1 (BioGRID) [PMID 21988832]; NUDCD2 (BioGRID) [PMID 32665550]; ONECUT1 (BIND) [PMID 14988562]; PRKN (BioGRID) [PMID 35256949].